# spermatogenic failure 30

Organism: Drosophila melanogaster
Source: Alliance of Genome Resources disease annotations
Evidence codes: IEA electronic annotation

A spermatogenic failure characterized by nonobstructive azoospermia or cryptozoospermia that has material basis in homozygous or compound heterozygous mutation in the TDRD9 gene on chromosome 14q32.33.

Associated genes (1):
- spn-E (spindle E): implicated via orthology, IEA based on TDRD9 (Hsa)

Identifier: DOID:0111913
Synonyms: SPGF30; TDRD9-RELATED CONDITION
Parent terms: is a autosomal recessive disease; is a spermatogenic failure
